# phospholipase C-activating G protein-coupled receptor signaling pathway

Organism: Homo sapiens
Source: Gene Ontology annotations
Aspect: biological process
Evidence codes: IBA biological aspect of ancestor; IC inferred by curator; IDA direct assay; IEA electronic annotation; IMP mutant phenotype; IPI physical interaction; ISS sequence or structural similarity; NAS non-traceable author statement; TAS traceable author statement

A G protein-coupled receptor signaling pathway in which the signal is transmitted via the activation of phospholipase C (PLC) and a subsequent increase in the intracellular concentration of inositol trisphosphate (IP3) and diacylglycerol (DAG). IP3 regulates the opening of calcium channels in intracellular calcium store, leading to the release of calcium into the cytosol. Calcium and DAG activate protein kinase C (PKC), which in turn activates downstream effectors.

Genes annotated directly (88):
- TAAR1 (trace amine associated receptor 1): involved in, IDA PMID:37935376; IDA PMID:37963465; IEA
- P2RY1 (purinergic receptor P2Y1): involved in, TAS PMID:8630005; IMP PMID:9442040; IEA; IBA
- PLCB2 (phospholipase C beta 2): involved in, IDA PMID:18406577; ISS; IEA
- GPR68 (G protein-coupled receptor 68): involved in, IDA PMID:29677517; IDA PMID:39753132
- GNA14 (G protein subunit alpha 14): involved in, IDA PMID:18406577; IEA
- OPRL1 (opioid related nociceptin receptor 1): involved in, IPI with GNA15 PMID:10571060
- PLCD1 (phospholipase C delta 1): involved in, IDA PMID:15331768
- P2RY6 (pyrimidinergic receptor P2Y6): involved in, TAS (part of positive regulation of inositol trisphosphate biosynthetic process; part of positive regulation of release of sequestered calcium ion into cytosol) PMID:17410128; IC (part of cellular response to pyrimidine ribonucleotide; part of cellular response to purine-containing compound) PMID:8670200; TAS PMID:8670200
- PARD3 (par-3 family cell polarity regulator): involved in, TAS PMID:11260256
- MC3R (melanocortin 3 receptor): involved in, TAS PMID:8175743
- MC1R (melanocortin 1 receptor): involved in, IEA; ISS PMID:18292087
- TGM2 (transglutaminase 2): involved in, IMP PMID:7592956; IMP PMID:8943303; IBA
- GALR2 (galanin receptor 2): involved in, IDA PMID:9832121
- GPR143 (G protein-coupled receptor 143): involved in, IDA PMID:16524428
- GRID1 (glutamate ionotropic receptor delta type subunit 1): involved in, IDA (part of synaptic signaling via neuropeptide) PMID:27276689
- LHCGR (luteinizing hormone/choriogonadotropin receptor): involved in, ISS; IBA; IEA
- OXGR1 (oxoglutarate receptor 1): involved in, IDA PMID:36919698; IDA PMID:41413034; IDA PMID:41791372
- CXCR2 (C-X-C motif chemokine receptor 2): involved in, IDA PMID:10438939
- KISS1R (KISS1 receptor): involved in, IDA PMID:11457843; IDA PMID:18772143
- WNT5A (Wnt family member 5A): involved in, IMP PMID:19099253
- NPS (neuropeptide S): involved in, IDA PMID:25714705; IDA PMID:26865629
- ADRA1D (adrenoceptor alpha 1D): involved in, IC PMID:7746284; IBA
- NMU (neuromedin U): involved in, IDA PMID:15331768
- MCHR1 (melanin concentrating hormone receptor 1): involved in, IDA PMID:38710677
- ADRA1A (adrenoceptor alpha 1A): involved in, IMP PMID:37563160; IBA; IEA
- OXTR (oxytocin receptor): involved in, IDA PMID:11923477; IDA PMID:35241813; IDA PMID:35851571
- CALCA (calcitonin related polypeptide alpha): involved in, IDA PMID:9685362
- PTGER1 (prostaglandin E receptor 1): involved in, TAS (part of response to prostaglandin E) PMID:8253813
- GNAQ (G protein subunit alpha q): involved in, IDA PMID:15331768; IDA PMID:20966218; IDA PMID:27104960; IDA PMID:37991948; 2 more
- AVPR1B (arginine vasopressin receptor 1B): involved in, IDA PMID:9322919
- P2RY11 (purinergic receptor P2Y11): involved in, TAS PMID:9405388
- GPR142 (G protein-coupled receptor 142): involved in, IDA PMID:27104960
- ADGRG2 (adhesion G protein-coupled receptor G2): involved in, IDA PMID:29393851
- GAP43 (growth associated protein 43): involved in, TAS PMID:3272162
- SELE (selectin E): involved in, IMP PMID:12960351
- TACR1 (tachykinin receptor 1): involved in, TAS PMID:1657150
- ABL2 (ABL proto-oncogene 2, non-receptor tyrosine kinase): acts upstream of or within, IMP PMID:24367707
- LTB4R (leukotriene B4 receptor): involved in, TAS PMID:8702478
- NPSR1 (neuropeptide S receptor 1): involved in, IDA PMID:25714705; IDA PMID:26865629
- NMUR2 (neuromedin U receptor 2): involved in, IDA PMID:10899166; IDA PMID:15331768; IBA
- ADRA1B (adrenoceptor alpha 1B): involved in, IMP PMID:37563160; IBA; IEA
- LPAR1 (lysophosphatidic acid receptor 1): involved in, IMP PMID:19733258
- MRGPRX4 (MAS related GPR family member X4): involved in, IDA PMID:30768591; IDA PMID:31068464; IDA PMID:31500698; IDA PMID:34789874; 3 more
- PRKCG (protein kinase C gamma): involved in, IDA PMID:23115168; IEA
- MCHR2 (melanin concentrating hormone receptor 2): involved in, IDA PMID:38710677
- AGTR1 (angiotensin II receptor type 1): involved in, TAS PMID:1378723; IDA PMID:1567413; NAS PMID:17159080
- F2RL3 (F2R like thrombin or trypsin receptor 3): involved in, TAS PMID:9618465
- ANO1 (anoctamin 1): involved in, ISS (causally upstream of intracellularly calcium-gated chloride channel activity; occurs in sensory neuron of dorsal root ganglion); IEA
- GPR55 (G protein-coupled receptor 55): involved in, IDA PMID:18757503
- GPR4 (G protein-coupled receptor 4): involved in, IMP PMID:20211729
- PTH1R (parathyroid hormone 1 receptor): involved in, IC PMID:19608645
- AGT (angiotensinogen): involved in, NAS PMID:17159080
- P2RY2 (purinergic receptor P2Y2): involved in, TAS PMID:8159738; IEA
- PLCB3 (phospholipase C beta 3): involved in, IDA PMID:20966218; IDA PMID:37991948; ISS; IEA
- CHRM1 (cholinergic receptor muscarinic 1): involved in, TAS PMID:9603968
- ITPR1 (inositol 1,4,5-trisphosphate receptor type 1): involved in, IBA; IEA
- MRGPRX2 (MAS related GPR family member X2): involved in, IDA PMID:28288109; IDA PMID:34789874; IDA PMID:34789875; IEA
- DGKQ (diacylglycerol kinase theta): involved in, IMP PMID:15632189; IEA
- PLCE1 (phospholipase C epsilon 1): involved in, IDA PMID:11022047; IDA PMID:11022048
- ADGRG1 (adhesion G protein-coupled receptor G1): involved in, IDA PMID:21724588
- CASR (calcium sensing receptor): involved in, IDA PMID:33603117; IDA PMID:38326620; IDA PMID:38632411; IEA
- EDNRA (endothelin receptor type A): involved in, TAS PMID:8702836; IEA
- CCKBR (cholecystokinin B receptor): involved in, IDA PMID:7681836; TAS PMID:8455720; IBA
- GHSR (growth hormone secretagogue receptor): involved in, ISS (part of regulation of synaptic plasticity); ISS (part of regulation of defecation); IEA
- HCRTR1 (hypocretin receptor 1): involved in, IDA PMID:32669442
- DRD1 (dopamine receptor D1): involved in, ISS (part of regulation of synaptic plasticity)
- PLCH2 (phospholipase C eta 2): involved in, IDA PMID:18361507
- F2R (coagulation factor II thrombin receptor): involved in, IDA PMID:20164183; ISS; IBA
- CCR3 (C-C motif chemokine receptor 3): involved in, IDA (part of cell chemotaxis) PMID:18406577
- NMBR (neuromedin B receptor): involved in, TAS PMID:7838118
- AZU1 (azurocidin 1): involved in, TAS PMID:12465046
- FPR1 (formyl peptide receptor 1): acts upstream of or within, IDA PMID:22859307 | involved in, IBA
- EDNRB (endothelin receptor type B): involved in, TAS PMID:9556633; IEA
- CCKAR (cholecystokinin A receptor): involved in, TAS PMID:8343165
- P2RY4 (pyrimidinergic receptor P2Y4): involved in, TAS PMID:8537336
- DRD2 (dopamine receptor D2): involved in, IDA PMID:1331329; ISS (part of regulation of defecation)
- PLPP1 (phospholipid phosphatase 1): involved in, TAS PMID:9468526
- VEGFA (vascular endothelial growth factor A): involved in, IDA (occurs in endothelial cell of umbilical vein; has input VEGFA; part of vascular endothelial growth factor receptor signaling pathway) PMID:18059339
- MRGPRX1 (MAS related GPR family member X1): involved in, IDA PMID:36302898; IDA PMID:37347749; IDA PMID:37591889; IDA PMID:39725036; 1 more
- GRM1 (glutamate metabotropic receptor 1): involved in, IDA (part of synaptic signaling via neuropeptide) PMID:27276689; IEA
- NMUR1 (neuromedin U receptor 1): involved in, IDA PMID:10899166; IDA PMID:15331768; IBA
- MRGPRD (MAS related GPR family member D): involved in, IDA PMID:23091359; IDA PMID:39580805; ISS (part of sensory perception of itch)
- GNA11 (G protein subunit alpha 11): involved in, IDA PMID:15331768; IDA PMID:31073061; IEA
- FFAR4 (free fatty acid receptor 4): involved in, IMP PMID:27852822; IEA
- PTAFR (platelet activating factor receptor): involved in, IMP PMID:1657923
- KISS1 (KiSS-1 metastasis suppressor): involved in, IDA PMID:11457843; IDA PMID:18772143
- P2RY12 (purinergic receptor P2Y12): involved in, ISS (part of cellular response to ATP; occurs in microglial cell; part of cerebral cortex radial glia-guided migration); ISS (part of positive regulation of microglial cell migration) PMID:20091784
- PRKD3 (protein kinase D3): involved in, TAS PMID:10231560; IBA

Genes annotated directly: involved in, IEA (20):
- DGKD (diacylglycerol kinase delta)
- DGKH (diacylglycerol kinase eta)
- S1PR1 (sphingosine-1-phosphate receptor 1)
- DGKG (diacylglycerol kinase gamma)
- IL2 (interleukin 2)
- GNG13 (G protein subunit gamma 13)
- HCRT (hypocretin neuropeptide precursor)
- FFAR1 (free fatty acid receptor 1)
- DGKA (diacylglycerol kinase alpha)
- ORAI1 (ORAI calcium release-activated calcium modulator 1)
- ADORA2A (adenosine A2a receptor)
- HTR2A (5-hydroxytryptamine receptor 2A)
- MRGPRX3 (MAS related GPR family member X3)
- PLCB1 (phospholipase C beta 1)
- DGKB (diacylglycerol kinase beta)
- FFAR2 (free fatty acid receptor 2)
- DGKK (diacylglycerol kinase kappa)
- DGKE (diacylglycerol kinase epsilon)
- DGKZ (diacylglycerol kinase zeta)
- DGKI (diacylglycerol kinase iota)

Genes annotated directly: involved in, IBA (16):
C5AR2, ITPR3, C5AR1, GPR32, PRKD2, PRKD1, FPR3, FPR2, CMKLR1, GPR139, GPR33, C3AR1, PTGER3, GPR32P1, ITPR2, TRHR

Genes annotated directly: involved in, ISS (4):
- ESR1 (estrogen receptor 1)
- HRH1 (histamine receptor H1)
- OPRM1 (opioid receptor mu 1)
- PIK3CG (phosphatidylinositol-4,5-bisphosphate 3-kinase catalytic subunit gamma)

Genes annotated directly: involved in, ISS; IEA (10):
CX3CR1, GPR157, GPR83, GRPR, HTR2C, OPN4, OPRD1, OPRK1, PLEK, RASGRP4

Further genes annotated to more specific terms (18):
- ACTN2 (actinin alpha 2)
- ADRA2A (adrenoceptor alpha 2A)
- CHRM2 (cholinergic receptor muscarinic 2)
- CHRM3 (cholinergic receptor muscarinic 3)
- DRD4 (dopamine receptor D4)
- DRD5 (dopamine receptor D5)
- GNA15 (G protein subunit alpha 15)
- GRM5 (glutamate metabotropic receptor 5)
- HOMER1 (homer scaffold protein 1)
- HTR1B (5-hydroxytryptamine receptor 1B)
- HTR2B (5-hydroxytryptamine receptor 2B)
- MAS1 (MAS1 proto-oncogene, G protein-coupled receptor)
- PLCB4 (phospholipase C beta 4)
- PRKCB (protein kinase C beta)
- TAC1 (tachykinin precursor 1)
- TAC3 (tachykinin precursor 3)
- TACR2 (tachykinin receptor 2)
- TACR3 (tachykinin receptor 3)

Identifier: GO:0007200
Synonyms: G protein signaling, coupled to IP3 second messenger (phospholipase C activating); G protein signalling, coupled to IP3 second messenger (phospholipase C activating); G-protein coupled receptor signaling pathway coupled to IP3 second messenger; G-protein signaling, coupled to IP3 second messenger (phospholipase C activating); G-protein signalling, coupled to IP3 second messenger (phospholipase C activating); phospholipase C-activating G-protein coupled receptor signaling pathway
Parent terms: is a G protein-coupled receptor signaling pathway
Child terms with annotated genes: phospholipase C-activating G protein-coupled glutamate receptor signaling pathway (3); phospholipase C-activating G protein-coupled acetylcholine receptor signaling pathway (8); phospholipase C-activating serotonin receptor signaling pathway (6); phospholipase C-activating tachykinin receptor signaling pathway (6); phospholipase C-activating dopamine receptor signaling pathway (6); phospholipase C-activating adrenergic receptor signaling pathway (2); phospholipase C-activating angiotensin-activated signaling pathway (3); phospholipase C-activating endothelin receptor signaling pathway (1)
